Organism: Homo sapiens
Source: Probes & Drugs

Targets (9):
- CDK5 (cyclin dependent kinase 5): biochemical pActivity 6.29; cellular pActivity 6.29
- CCNA1 (cyclin A1): cellular pActivity 7.05
- CDK2 (cyclin dependent kinase 2): biochemical pActivity 7.05
- CCNT1 (cyclin T1): biochemical pActivity 7.52; cellular pActivity 7.58
- CDK5R1 (cyclin dependent kinase 5 regulatory subunit 1): biochemical pActivity 6.29; cellular pActivity 6.29
- CCNA2 (cyclin A2): biochemical pActivity 7.05
- PDPK1 (3-phosphoinositide dependent protein kinase 1): biochemical pActivity 5.23
- DYRK1A (dual specificity tyrosine phosphorylation regulated kinase 1A): biochemical pActivity 6.89
- CDK9 (cyclin dependent kinase 9): biochemical pActivity 7.52; cellular pActivity 7.58

Compound: MERIOLIN 1
